SRPRA (Homo sapiens): relations recorded in MSigDB transcription factor motif sets

SRPRA has its expression controlled by ATF3; E4F1; ELF2; ELK1; ETS1; ETS2; XBP1 [PMID 16539657].